Cell type: Adipocyte progenitor cell, Skeletal muscle
Species: Mus musculus
Database: CellMarker 2.0
Papers: Hic1 Defines Quiescent Mesenchymal Progenitor Subpopulations with Distinct Functions and Fates in Skeletal Muscle Regeneration. Cell stem cell 2019 (PMID 31809738)
Tissue: Skeletal muscle
Condition: normal

Marker genes (3):
- Cd34 (CD34 antigen): experiment (PMID 31809738)
- Ly6a (lymphocyte antigen 6 family member A): experiment (PMID 31809738)
- Pdgfra (platelet derived growth factor receptor, alpha polypeptide): experiment (PMID 31809738)
